Organism: Mus musculus
Source: Gene Ontology annotations
Aspect: biological process
Evidence codes: IGI genetic interaction; IMP mutant phenotype

Genes annotated directly (2):
- Gli1 (GLI-Kruppel family member GLI1): acts upstream of or within, IGI with Gli2 (results in development of diencephalon floor plate) PMID:10725236
- Gli2 (GLI-Kruppel family member GLI2): acts upstream of or within, IGI with Gli1 (results in development of diencephalon floor plate) PMID:10725236; IMP (results in development of neural tube floor plate) PMID:10725236

Further genes annotated to more specific terms (3):
Cdk20, Ift38, Smo

GO term: ventral midline development
The process whose specific outcome is the progression of the ventral midline over time, from its formation to the mature structure. In protostomes (such as insects, snails and worms) as well as deuterostomes (vertebrates), the midline is an embryonic region that functions in patterning of the adjacent nervous tissue. The ventral midline in insects is a cell population extending along the ventral surface of the embryo and is the region from which cells detach to form the ventrally located nerve cords. In vertebrates, the midline is originally located dorsally. During development, it folds inwards and becomes the ventral part of the dorsally located neural tube and is then called the ventral midline, or floor plate.
Identifier: GO:0007418
Parent terms: is a animal gross anatomical part developmental process; part of central nervous system development
Child terms with annotated genes: ventral midline determination (1); floor plate formation (3)
